Organism: Escherichia coli K-12
Source: Gene Ontology annotations
Aspect: biological process
Evidence codes: IMP mutant phenotype

Genes annotated directly (1):
- rcsB (DNA-binding transcriptional activator RcsB): involved in, IMP PMID:17644608

Further genes annotated to more specific terms (4):
bdm flhD flhC sxy

GO term: positive regulation of cell projection organization
Any process that activates or increases the frequency, rate or extent of the process involved in the formation, arrangement of constituent parts, or disassembly of cell projections.
Identifier: GO:0031346
Synonyms: positive regulation of cell projection organisation; up regulation of cell projection organization; up-regulation of cell projection organization; upregulation of cell projection organization
Parent terms: is a regulation of cell projection organization; is a positive regulation of cellular component organization
Regulates: positively regulates cell projection organization
Child terms with annotated genes: positive regulation of bacterial-type flagellum assembly (3); positive regulation of type IV pilus biogenesis (1)
